PNMA3 (Homo sapiens): relations recorded in MSigDB transcription factor motif sets

PNMA3 has its expression controlled by ATF2; ATF3; ATF4; CREB1; E2F1; E4F1; JUN; RB1; TFDP1.